# short microtubule bundle

Organism: Schizosaccharomyces pombe
Source: PomBase single-locus phenotype annotations

A physical cellular phenotype in which microtubule bundles are shorter than normal.

Genes whose perturbation gives this phenotype (2):
- mal3 (microtubule-binding protein Mal3): mal3delta (deletion, microscopy) PMID:33925026
- alp14 (microtubule polymerase alp14): alp14delta (deletion, microscopy) PMID:22696680; alp14delta (deletion, microscopy) PMID:33925026

Further genes annotated to more specific terms (1):
tip1

Identifier: FYPO:0005797
Synonyms: decreased microtubule bundle length; short MT bundles
Parent terms: is a abnormal microtubule cytoskeleton morphology during vegetative growth; is a abnormal microtubule bundle
Child terms with annotated genes: short disorganized microtubule bundle (1)
